Disease: immunodeficiency 31A
Species: Rattus norvegicus
Database: Rat Genome Database disease ontology annotations
Description: A primary immunodeficiency disease characterized by impaired response to IFNG but not to INFA or IFNB resulting in increased susceptibility to mycobacterial infection that has material basis in heterozygous mutation in the STAT1 gene on chromosome 2q32.2.
Identifier: DOID:0111945
Synonyms: IMD31A; immunodeficiency 31A, mycobacteriosis, autosomal dominant; Mendelian susceptibility to mycobacterial diseases due to partial signal transducer and activator of transcription 1 deficiency; Mendelian susceptibility to mycobacterial diseases due to partial STAT1 deficiency; MSMD due to partial signal transducer and activator of transcription 1 deficiency; MSMD due to partial STAT1 deficiency
Parent terms: is a autosomal dominant disease; is a primary immunodeficiency disease
Evidence codes: ISO sequence orthology

Genes annotated directly (1):
- Stat1 (signal transducer and activator of transcription 1): ISO from OMIM; ISO from ClinVar PMID:17576681
